# positive regulation of neuromuscular junction development (GO:1904398)

Organism: Homo sapiens
Source: miEAA, GO Annotations indirect mature

microRNAs (4):
- hsa-miR-1296-5p
- hsa-miR-25-3p
- hsa-miR-361-5p
- hsa-miR-93-5p
